Organism: Homo sapiens
Source: Orphanet rare diseases and associated genes

Associated genes (1):
- BCS1L (BCS1 ubiquinol-cytochrome c reductase complex chaperone): disease-causing germline mutation(s), PMID:12215968

Disease: GRACILE syndrome
An inherited lethal mitochondrial disorder characterized by fetal growth restriction (GR), aminoaciduria (A), cholestasis (C), iron overload (I), lactacidosis (L), and early death (E).
Identifier: ORPHA:53693
Parent terms: is a Mitochondrial disorder due to a defect in assembly or maturation of the respiratory chain complexes; is a Rare metabolic liver disease
